# Gastric diverticulum

Organism: Homo sapiens
Source: Human Phenotype Ontology gene annotations

An outpouching of the gastric wall.

Genes with this phenotype in their diseases (2):
- RNF43 (ring finger protein 43): Serrated polyposis syndrome (ORPHA:157798, frequent)
- EFEMP1 (EGF-like fibulin extracellular matrix protein 1): cutis laxa, autosomal recessive, type 1d (OMIM:620780, 2/2)

Identifier: HP:0100808
Synonyms: Stomach diverticulum
Parent terms: is a Abnormal stomach morphology
